# ZNF503 (zinc finger protein 503)

Organism: Homo sapiens
Source: ChEA3 tissue library, upper GI
Content: genes co-expressed with the factor in samples of this tissue

Co-expressed genes (300):
HRC, RP11-883G10.1, RPL24P4, SORCS2, NPM1P46, SFRP2, MARCKS, GRM2, CCDC102A, COL11A1, BTBD19, SLC14A2, NXT1P1, RPL9P31, NDUFB4P1, RPL32P26, CTD-3066C23.1, MYL12BP2, TPT1P1, LOXHD1, KRABD5, PAMR1, RP11-781E19.1, OSR1, EMILIN1,
RPA4, SLC25A39P1, RP11-814E24.1, PPIAL4G, TUBG1P, TIGIT, RP11-1042B17.2, RPS15A, FOXI2, GCM2, GABRB2, CCR10, KCTD9, GOLGA6L7, RP11-416H1.1, RAC1P1, FAM167A, BARX1, RP11-417L14.1, NUPR1, NDUFB4P11, KRTAP5-4, DDO, NREP, SNX27,
RP1-97D16.1, EEF1A1P36, HOXB13, CHST14, PTX3, RNF181, ADAM18, THSD7B, AC073065.3, PYURF, MARCHF5, C14orf93, RP11-136C24.3, EIF1AX, YWHAZP6, CRYGD, RP11-307P22.1, CD81, CD63, DCDC2B, CDKN1C, TAF7L, NOTCH2P1, FAM120C, ADAMTS3,
TBX2, GAPDHP2, DEK, RAB23, NFIB, DNAJC1, CLYBL, POSTN, ZMYM3, ZIC1, FLRT2, RPL39P28, ACTN3, MAP10, RSPO1, MROH7, ANAPC1P1, FGF18, ARB2A, NKX2-1, RP5-1107A17.2, LIN28A, EN2, NPM1P21, LTBP4,
DAQB-143M3.10, RPL7AP14, GPATCH2, UQCC2, CNTN6, NR2F2, AC008565.1, MRPL48, RP11-457M11.6, ABCD2, UBALD2, RPL28, NFIA, ADAMTS5, MRPS31, OR10A5, CYCSP52, RPL30P5, RP11-156G14.6, VPS26BP1, RWDD1, CTB-47B11.1, PARK7, RP11-697N18.1, FZD7,
RIMS2, RPL21P17, PLSCR4, ZBED3, TMPRSS7, MTND6P18, SLC26A4, TCF7L1, RPS12, SCN1A, RPL24, HLA-V, ZNF677, SNRPD1, KCNE5, BORCS8-MEF2B, PRMT8, BORCS7-ASMT, CCDC8, KRABD1, RP11-762H8.2, RASL10B, PGPEP1, RP11-415K20.1, STIMATE-MUSTN1,
B3GLCT, RSL24D1, TMSB15A, BBX, MROH8, ZNF516, OR7E59P, PMS2CL, HMGB1P9, COL5A1, SLC25A53, NUDT17, F2R, FAM169BP, AMZ2P1, RBM46, SPRY1, CFAP97, ZNF253, MRPS14, HMGB3P20, ANGPT1, ABHD15, KCNMB4, TIMP2,
FAM227B, COL13A1, NKAIN4, PNKDP1, EGFL8, RP11-468E2.4, NPM1P8, COXFA4, DEDD, RPL21P75, CTC-260E6.9, RP11-3B12.4, IGF2, WFDC8, RCBTB2, RPL12P38, RTL8C, TRIM68, AC105399.2, CTD-2542C24.2, POU3F1, TERB2, CSTPP1, RPL10A, ZNF696,
RP11-361M4.1, ZNF280C, UNC93B6, SPATA33, RP3-417G15.1, C16orf95, SULF1, SLC7A3, H3-3A, MTF2, AC005363.9, RP11-90D4.4, AC010733.5, ATP5PD, NAA38, SMIM20, ZNF585B, CYS1, TWIST2, GUSBP5, GSTT1, RP11-706O15.8, PRL, CPE, FABP5P2,
AC005086.2, ANTXR1, RP11-302I18.1, NDST4, NEXN, NR2F1, ZNF627, RP11-543P15.1, CMC1, SP2, UBL5, TIMM13, RPS13, SLIT2, ATPAF2, HTRA2, ANKRD54, TCF21, TMEM35B, NAP1L1, AP000361.2, CYP2T1P, NKX3-2, CMC2, GATC,
RHOBTB1, TSHZ3, POLK, NDUFA6, RP11-270C12.3, COL16A1, SERF2, EEF1GP8, ELL, ATP1B2, BCAT2, CORIN, SLC1A1, SNHG33, TAFA2, TAF13, RPL18, FAM9C, POU6F2, DZIP1, PDE11A, RPL22P11, CD300E, PCDH18, GSTM1,
PPIH, LHFPL6, RP11-347J14.4, SUB1, CWC27, MKRN2, PRRT3, HMGN1, CDK11B, ARID4B, YY2, CEP57L1P1, RP11-93H12.3, GSTZ1, RPS25, POLR2G, TREH, OR6C4, UBE3D, MFAP4, CTD-2315A10.2, CFAP68, CRISPLD1, RP11-678D18.1, GUCY2F
